Disease: multiple endocrine neoplasia type 2A
Species: Danio rerio
Database: Alliance of Genome Resources disease annotations
Description: A multiple endocrine neoplasia characterized by medullary carcinoma of the thyroid, pheochromocytoma, hyperparathyroidism, and occasionally cutaneous lichen amyloidosis.
Identifier: DOID:0050430
Synonyms: FMTC AND UNCLASSIFIED; MEA 2A; MEA IIa; MEN 2a; MEN2a; MEN 2A syndrome
Parent terms: is a autosomal dominant disease; is a multiple endocrine neoplasia
Child terms with annotated genes: familial medullary thyroid carcinoma (3)
Evidence codes: IEA electronic annotation

Associated genes (1):
- ret (ret proto-oncogene receptor tyrosine kinase): implicated via orthology, IEA based on RET (Hsa)

Further genes annotated to more specific terms (2):
- prlra (prolactin receptor a)
- prlrb (prolactin receptor b)
